Organism: Homo sapiens
Source: Human Phenotype Ontology gene annotations

Genes with this phenotype in their diseases (3):
- PHKB: glycogen storage disease IXb (OMIM:261750)
- PHKA2: glycogen storage disease IXa1 (OMIM:306000)
- PHKG2: glycogen storage disease IXc (OMIM:613027)

Phenotype: Reduced hepatic phosphorylase kinase activity
Activity of phosphorylase kinase in liver tissue below the lower limit of normal. Phosphorylase kinase (PhK) has a major regulatory role in the breakdown of glycogen. The enzyme PhK comprises four copies each of four subunits, encoded by PHKA1, PHKA2, PHKB, and PHKG.
Identifier: HP:6000333
Synonyms: Decreased hepatic phosphorylase kinase activity
Parent terms: is a Abnormal liver enzyme activity or concentration
